Disease: Round cell tumor
Species: Homo sapiens
Database: DisGeNET, all sources
UMLS: C3669048
Class: Neoplastic Process

Score below 0.1, mostly text-mined (12):
- EWSR1 (EWS RNA binding protein 1)
- CIC (capicua transcriptional repressor)
- DUX4 (double homeobox 4)
- CLTA (clathrin light chain A)
- ENO2 (enolase 2)
- ETV4 (ETS variant transcription factor 4)
- GUCY2D (guanylate cyclase 2D, retinal)
- CD99 (CD99 molecule (Xg blood group))
- NCAM1 (neural cell adhesion molecule 1)
- NFATC2 (nuclear factor of activated T cells 2)
- PTPRC (protein tyrosine phosphatase receptor type C)
- NUTM1 (NUT midline carcinoma family member 1)
